# resistance to phagocytosis: decreased

Organism: Nakaseomyces glabratus CBS 138
Source: Candida Genome Database phenotype annotations

The ability of a pathogen to evade or escape phagocytosis by host cells such as macrophages.

Genes whose perturbation gives this phenotype (4):
- TOG1: null, haploid, classical genetics PMID:33135521
- RIB1 (GTP cyclohydrolase II): null, haploid, classical genetics PMID:35308400
- ATG1 (serine/threonine protein kinase ATG1): null, haploid, classical genetics PMID:30761093
- HAA1 (Haa1p): null, haploid, classical genetics, in THP-1 macrophages PMID:40973158
